Organism: Danio rerio
Source: Gene Ontology annotations
Aspect: biological process
Evidence codes: IBA biological aspect of ancestor

Genes annotated directly: involved in, IBA (6):
chmp4ba chmp4bb chmp5b chmp6b chmp7 picalmb

Further genes annotated to more specific terms (18):
golph3b, sec23a, sec24d, sec23b, mxd, sec24a, si:dkey-9k7.3, pef1, mxf, mxa, mxc, arfgap2, dnm1b, mxe, klhl12, mxg, mxb, sec31a

GO term: vesicle budding from membrane
The evagination of a membrane, resulting in formation of a vesicle.
Identifier: GO:0006900
Synonyms: membrane evagination; vesicle biosynthesis; vesicle formation
Parent terms: is a vesicle organization; is a membrane organization; part of vesicle-mediated transport
Child terms with annotated genes: vesicle coat assembly (3); COPI-coated vesicle budding (1); Golgi vesicle budding (2); synaptic vesicle budding (8); COPII-coated vesicle budding (8)
